Stem cell, Gastrointestinal tract
Mus musculus, CellMarker 2.0

Cell Ontology: CL:0000034
Papers: Distribution of LGR5+ cells and associated implications during the early stage of gastric tumorigenesis. PloS one 2013 (PMID 24340024)
Tissue: Gastrointestinal tract
Condition: normal

Marker genes (1):
- Lgr5 (leucine rich repeat containing G protein coupled receptor 5): experiment (PMID 24340024)
